Organism: Pseudomonas aeruginosa PAO1
Source: Gene Ontology annotations
Aspect: molecular function
Evidence codes: EXP inferred from experiment; IPI physical interaction

Genes annotated directly (27):
- algW (AlgW protein): enables, IPI with mucA PMID:19298369
- armR (MexR antirepressor ArmR): enables, IPI with mexR PMID:17545281
- azu (azurin): enables, IPI with oprC PMID:31790504
- exsA (exoenzyme S transcriptional regulator ExsA): enables, IPI with exsD PMID:20008065
- exsD (hypothetical protein): enables, IPI with exsA PMID:20008065
- liuB (methylcrotonyl-CoA carboxylase subunit beta): enables, IPI with liuD PMID:22158123
- liuD (methylcrotonyl-CoA carboxylase subunit alpha): enables, IPI with liuB PMID:22158123
- mexB (multidrug resistance protein MexB): enables, IPI with UniProtKB:P0A9Q1 PMID:18024521
- mexR (multidrug resistance operon repressor MexR): enables, IPI with armR PMID:17545281
- mucA (sigma factor AlgU negative regulator MucA): enables, IPI with mucB PMID:19226327; IPI with mucB PMID:19298369; IPI with algW PMID:19298369
- mucB (sigma factor AlgU regulator MucB): enables, IPI with mucA PMID:19226327; IPI with mucA PMID:19298369
- oprC (copper transport outer membrane porin OprC): enables, IPI with azu PMID:31790504
- PA0259 (hypothetical protein): enables, IPI with PA0262 PMID:31231326; IPI with PA0260 PMID:31231326
- PA0260 (hypothetical protein): enables, IPI with PA0259 PMID:31231326
- PA0262 (hypothetical protein): enables, IPI with PA0259 PMID:31231326
- PA2126 (hypothetical protein): enables, IPI with PA2127 PMID:21926232
- PA2127 (hypothetical protein): enables, IPI with PA2126 PMID:21926232
- PA4332 (hypothetical protein): enables, EXP PMID:28263305
- PA4379 (hypothetical protein): enables, EXP PMID:28263305
- PA5349 (rubredoxin reductase): enables, IPI with rubA2 PMID:17636129
- pbpA (penicillin-binding protein 2): enables, IPI with sltB1 PMID:18708507
- phzM (phenazine-specific methyltransferase): enables, IPI with phzS PMID:17253782
- phzS (hypothetical protein): enables, IPI with phzM PMID:17253782
- pscE (type III export protein PscE): enables, IPI with pscG PMID:17470796; IPI with pscG PMID:20494986
- pscG (type III export protein PscG): enables, IPI with pscE PMID:17470796; IPI with pscE PMID:20494986
- rubA2 (rubredoxin): enables, IPI with PA5349 PMID:17636129
- sltB1 (soluble lytic transglycosylase B): enables, IPI with pbpA PMID:18708507

Further genes annotated to more specific terms (76):
clpB, uvrD, hemF, popB, PA3345, groES, oprF, guaB, pvdQ, PA0224, hpaA, PA2268, PA5536, PA1711, fabI, greA, spoOJ, secB, hscA, pagL, mexA, bphP, PA2943, hupB, PA3116,
greB, fimX, dnaK, pys2, eraS, PA3529, PA2189, phoU, morA, hscB, rpoZ, PA1750, dnaN, PA2831, wspR, PA3326, dnaJ, clpP1, PA3430, popD, dksA, narX, aer2, minE, PA5184,
bioD, pyrG, pilF, phhC, rpoA, creB, argA, sdsA1, hcp1, rnk, clpX, PA1204, pdxB, kdpD, PA3866, PA3139, PA1252, xcpQ, mfd, asd, grpE, kdpE, PA3455, lysS, PA0600,
PA5127

GO term: protein binding
Binding to a protein.
Identifier: GO:0005515
Synonyms: protein amino acid binding
Parent terms: is a binding
Child terms with annotated genes: opsonin binding (1); complement binding (1); signaling receptor binding (2); cytoskeletal protein binding (3); enzyme binding (11); protein domain specific binding (1); heat shock protein binding (3); identical protein binding (45); antisigma factor binding (1); protein dimerization activity (20); protein-folding chaperone binding (6); preprotein binding (1)
